PAPAVERINE
Homo sapiens, Probes & Drugs

Targets (49):
- ABCB11 (ATP binding cassette subfamily B member 11): biochemical pActivity 4.34
- ABCC4 (ATP binding cassette subfamily C member 4 (PEL blood group)): cellular pActivity 4.64
- ACHE (acetylcholinesterase (Yt blood group)): biochemical pActivity 4.61
- ALDH1A1 (aldehyde dehydrogenase 1 family member A1): biochemical pActivity 4.6
- ALOX12 (arachidonate 12-lipoxygenase, 12S type): biochemical pActivity 5.15
- ALOX15 (arachidonate 15-lipoxygenase): biochemical pActivity 4.4
- BLM (BLM RecQ like helicase): biochemical pActivity 6.1
- CASP6 (caspase 6): biochemical pActivity 4.66
- CHRM1 (cholinergic receptor muscarinic 1): biochemical pActivity 6.18
- CREBBP (CREB binding lysine acetyltransferase): biochemical pActivity 6.15; cellular pActivity 5.0
- CYP1A2 (cytochrome P450 family 1 subfamily A member 2): biochemical pActivity 4.8
- CYP2C19 (cytochrome P450 family 2 subfamily C member 19): biochemical pActivity 5.3; cellular pActivity 6.12
- CYP2C9 (cytochrome P450 family 2 subfamily C member 9): biochemical pActivity 4.4
- CYP2D6 (cytochrome P450 family 2 subfamily D member 6 (gene/pseudogene)): biochemical pActivity 4.9
- CYP3A4 (cytochrome P450 family 3 subfamily A member 4): biochemical pActivity 5.7
- DNAB: biochemical pActivity 5.25
- FBXO3 (F-box protein 3): biochemical pActivity 5.52
- FFP: biochemical pActivity 5.55
- GLA (galactosidase alpha): biochemical pActivity 5.4
- HIF1A (hypoxia inducible factor 1 subunit alpha): biochemical pActivity 5.2
- HPGD (15-hydroxyprostaglandin dehydrogenase): biochemical pActivity 4.7
- KCNH2 (potassium voltage-gated channel subfamily H member 2): biochemical pActivity 5.2
- KDM4E (lysine demethylase 4E): biochemical pActivity 4.5
- LMNA (lamin A/C): biochemical pActivity 5.15
- MAPK1 (mitogen-activated protein kinase 1): biochemical pActivity 5.2
- MAPT (microtubule associated protein tau): biochemical pActivity 4.9
- NFKB1 (nuclear factor kappa B subunit 1): biochemical pActivity 5.0
- NFO: biochemical pActivity 5.15
- NPSR1 (neuropeptide S receptor 1): biochemical pActivity 4.7
- PDE10A (phosphodiesterase 10A): inhibitor; biochemical pActivity 7.72; cellular pActivity 7.25
- PDE1A (phosphodiesterase 1A): biochemical pActivity 4.86
- PDE1B (phosphodiesterase 1B): biochemical pActivity 4.86
- PDE1C (phosphodiesterase 1C): biochemical pActivity 4.86
- PDE2A (phosphodiesterase 2A): biochemical pActivity 5.2
- PDE3A (phosphodiesterase 3A): inhibitor; biochemical pActivity 6.04; cellular pActivity 6.55
- PDE3B (phosphodiesterase 3B): inhibitor; biochemical pActivity 5.99; cellular pActivity 6.38
- PDE4A (phosphodiesterase 4A): biochemical pActivity 5.77
- PDE4B (phosphodiesterase 4B): biochemical pActivity 5.18
- PDE4C (phosphodiesterase 4C): biochemical pActivity 5.18
- PDE4D (phosphodiesterase 4D): inhibitor; biochemical pActivity 5.92
- PDE5A (phosphodiesterase 5A): inhibitor; biochemical pActivity 5.06
- PMP22 (peripheral myelin protein 22): biochemical pActivity 4.42
- PTPN11 (protein tyrosine phosphatase non-receptor type 11): biochemical pActivity 5.1
- RAD51 (RAD51 recombinase): biochemical pActivity 5.52
- RORC (RAR related orphan receptor C): biochemical pActivity 5.0
- SHMT2 (serine hydroxymethyltransferase 2): biochemical pActivity 5.57
- SLC29A1 (solute carrier family 29 member 1 (Augustine blood group)): biochemical pActivity 5.0
- THPO (thrombopoietin): biochemical pActivity 4.9
- TSHR (thyroid stimulating hormone receptor): biochemical pActivity 5.3
